GO term: interleukin-4 receptor binding
Species: Bos taurus
Database: Gene Ontology annotations
Description: Binding to an interleukin-4 receptor.
Identifier: GO:0005136
Parent terms: is a cytokine receptor binding; is a growth factor receptor binding
Aspect: molecular function
Evidence codes: IEA electronic annotation

Genes annotated directly (1):
- IL4 (interleukin 4): enables, IEA
